Organism: Homo sapiens
Source: Enrichr library Rare Diseases GeneRIF ARCHS4 Predictions
Set type: genes associated with a disease
Resource: https://www.ncbi.nlm.nih.gov/gene/about-generif

Genes (200):
ADA2, ADCY7, ADGRE2, ADORA2A, AKNA, AMPD3, APBB1IP, APOL3, APOL6, ARAP1, ARHGAP27, ARHGAP30, ARHGAP31, ARHGAP4, ARHGAP45, ARHGEF1, ARID5A, ARRB2, BCL3, BTG1, CCDC88B, CCR5, CD247, CD274, CD3E,
CD4, CD40, CD48, CD53, CD6, CDC42SE1, CFLAR, CORO1A, CORO7, CYTH1, CYTH4, DENND1C, DHX58, DOCK2, DOCK8, DTX3L, DUSP2, EFHD2, EHD1, ELF4, ETS1, FCGRT, FMNL1, FMNL3, FURIN,
GAK, GBP2, GBP4, GIMAP6, GMIP, GNAI2, GPR132, GPR84, GPSM3, GRAMD1A, H6PD, HCK, HCLS1, HELZ2, HLA-A, HLA-B, HLA-E, ICAM1, IKZF1, IL10RA, IL1RN, IL27, IL4R, IL7R, IRAK2,
IRF1, IRF5, IRF7, IRF9, ISG20, ITGAX, JAK3, KLF13, KYNU, LAPTM5, LCP2, LGALS9, LILRB1, LILRB2, LILRB3, LILRB4, LILRB5, LRCH4, LSP1, MAN2B1, MGAT1, MLLT6, MMP19, MOB3A, MSC,
MVP, MX2, MYO1G, MYO9B, N4BP1, NCF1, NCKAP1L, NFKB1, NFKB2, NFKBIE, NINJ1, NIPAL4, NLRC5, NOD2, OAS2, OASL, OGFR, OSCAR, PARP10, PARP12, PARP14, PECAM1, PFKFB3, PIK3AP1, PIK3CD,
PIK3R5, PILRA, PIM3, PLCB2, PLEKHM1, PLEKHO1, PML, PPP1R18, PRKCH, PSD4, PTPN6, RAPGEF1, RASAL3, RASSF5, REL, RELB, RHBDF2, RHOG, RILPL2, RIN3, RNF19B, RUNX3, SBNO2, SECTM1, SH3BP2,
SHFL, SIGLEC1, SIPA1, SLAMF1, SLAMF7, SLC15A3, SLC43A2, SLFN5, SMAP2, SOCS1, SOCS3, SOD2, SP100, SPI1, SQOR, STAT5A, STAT6, STX11, SULT1B1, SUN2, SYNE3, TAP1, TCIRG1, TEP1, THEMIS2,
TICAM1, TMC6, TMC8, TMEM127, TNF, TNFAIP2, TNFAIP3, TNFAIP8, TNFRSF14, TNFRSF1B, TNFSF10, TNFSF8, TNIP1, TOM1, TRAF1, TRIM22, TRIM25, TYMP, VAV1, WAS, WIPF1, XAF1, ZAP70, ZC3H12A, ZNFX1

Gene set: Onchocerciasis
